Stat92E (Signal-transducer and activator of transcription protein at 92E)
Drosophila melanogaster, UniBind robust binding sites

Method: ChIP-seq peaks with a well-placed motif match, within 500 bases of a transcription start site

Genes with a site, most supported first (13):
Ets21C asRNA:CR44114 Hrb27C whd CG14499 Lamtor4 rhea lncRNA:CR43951 smash fray Tnks RASSF8 per
